# PPP2R2B-IT1

Organism: Homo sapiens
Source: Enrichr library lncHUB lncRNA Co-Expression
Set type: genes whose expression correlates most with the named gene across public RNA-seq samples
Resource: https://amp.pharm.mssm.edu/lnchub/

Genes (100):
- ADCY2 (adenylate cyclase 2)
- ADCYAP1R1 (ADCYAP receptor type I)
- AMER2 (APC membrane recruitment protein 2)
- APC2 (APC regulator of Wnt signaling pathway 2)
- B3GAT1 (beta-1,3-glucuronyltransferase 1)
- B3GAT2 (beta-1,3-glucuronyltransferase 2)
- BAALC (BAALC binder of MAP3K1 and KLF4)
- CACNG7 (calcium voltage-gated channel auxiliary subunit gamma 7)
- CADM4 (cell adhesion molecule 4)
- CASTOR3P (CASTOR family member 3, pseudogene)
- CDH20 (cadherin 20)
- CERS1 (ceramide synthase 1)
- CMTM5 (CKLF like MARVEL transmembrane domain containing 5)
- CNP (2',3'-cyclic nucleotide 3' phosphodiesterase)
- CTNND2 (catenin delta 2)
- DAAM2 (dishevelled associated activator of morphogenesis 2)
- DCLK2 (doublecortin like kinase 2)
- DNER (delta/notch like EGF repeat containing)
- DPYSL2 (dihydropyrimidinase like 2)
- DTNA (dystrobrevin alpha)
- ENHO (energy homeostasis associated)
- ERMN (ermin)
- FAM107A (family with sequence similarity 107 member A)
- FEZ1 (fasciculation and elongation protein zeta 1)
- FGF1 (fibroblast growth factor 1)
- FMN2 (formin 2)
- GDF1 (growth differentiation factor 1)
- GFAP (glial fibrillary acidic protein)
- GNAO1 (G protein subunit alpha o1)
- GPM6A (glycoprotein M6A)
- GPM6B (glycoprotein M6B)
- GPR62 (G protein-coupled receptor 62)
- GPRC5B (G protein-coupled receptor class C group 5 member B)
- GRIK4 (glutamate ionotropic receptor kainate type subunit 4)
- HEPACAM (hepatic and glial cell adhesion molecule)
- HEPN1 (hepatocellular carcinoma, down-regulated 1)
- IL17D (interleukin 17D)
- IQCK (IQ motif containing K)
- JAM2 (junctional adhesion molecule 2)
- KCNJ10 (potassium inwardly rectifying channel subfamily J member 10)
- KCNN3 (potassium calcium-activated channel subfamily N member 3)
- KIF1B (kinesin family member 1B)
- KLHL32 (kelch like family member 32)
- LIX1 (limb and CNS expressed 1)
- LSAMP (limbic system associated membrane protein)
- MAG (myelin associated glycoprotein)
- MAP6D1 (MAP6 domain containing 1)
- MIR9-1HG (MIR9-1 host gene)
- MLC1 (modulator of VRAC current 1)
- MOG (myelin oligodendrocyte glycoprotein)
- MRO (maestro)
- MTSS2 (MTSS I-BAR domain containing 2)
- MTURN (maturin, neural progenitor differentiation regulator homolog)
- NCAM1 (neural cell adhesion molecule 1)
- NDRG2 (NDRG family member 2)
- NIM1K (NIM1 serine/threonine protein kinase)
- PAQR6 (progestin and adipoQ receptor family member 6)
- PCDHGA10 (protocadherin gamma subfamily A, 10)
- PCDHGA11 (protocadherin gamma subfamily A, 11)
- PCDHGA12 (protocadherin gamma subfamily A, 12)
- PCDHGA2 (protocadherin gamma subfamily A, 2)
- PCDHGA3 (protocadherin gamma subfamily A, 3)
- PCDHGA4 (protocadherin gamma subfamily A, 4)
- PCDHGA5 (protocadherin gamma subfamily A, 5)
- PCDHGA6 (protocadherin gamma subfamily A, 6)
- PCDHGA7 (protocadherin gamma subfamily A, 7)
- PCDHGA8 (protocadherin gamma subfamily A, 8)
- PCDHGA9 (protocadherin gamma subfamily A, 9)
- PCDHGB1 (protocadherin gamma subfamily B, 1)
- PCDHGB2 (protocadherin gamma subfamily B, 2)
- PCDHGB3 (protocadherin gamma subfamily B, 3)
- PCDHGB4 (protocadherin gamma subfamily B, 4)
- PCDHGB5 (protocadherin gamma subfamily B, 5)
- PCDHGB6 (protocadherin gamma subfamily B, 6)
- PCDHGB7 (protocadherin gamma subfamily B, 7)
- PCDHGC4 (protocadherin gamma subfamily C, 4)
- PCDHGC5 (protocadherin gamma subfamily C, 5)
- PCYT1B (phosphate cytidylyltransferase 1B, choline)
- PEA15 (proliferation and apoptosis adaptor protein 15)
- PLEKHB1 (pleckstrin homology domain containing B1)
- PLP1 (proteolipid protein 1)
- PPP2R2B (protein phosphatase 2 regulatory subunit Bbeta)
- PRR18 (proline rich 18)
- QKI (QKI, KH domain containing RNA binding)
- RAB41 (RAB41, member RAS oncogene family)
- RFTN2 (raftlin family member 2)
- RFX4 (regulatory factor X4)
- RND2 (Rho family GTPase 2)
- SCHIP1 (schwannomin interacting protein 1)
- SCRG1 (stimulator of chondrogenesis 1)
- SHISA7 (shisa family member 7)
- SIRT2 (sirtuin 2)
- SLCO1A2 (solute carrier organic anion transporter family member 1A2)
- SNN (stannin)
- SYT11 (synaptotagmin 11)
- TAFA5 (TAFA chemokine like family member 5)
- TMOD2 (tropomodulin 2)
- TSC22D4 (TSC22 domain family member 4)
- TTYH1 (tweety family member 1)
- WASF3 (WASP family member 3)
